Organism: Bos taurus
Source: Gene Ontology annotations
Aspect: biological process
Evidence codes: IBA biological aspect of ancestor; IEA electronic annotation; ISS sequence or structural similarity

Genes annotated directly (6):
- DICER1 (dicer 1, ribonuclease III): involved in, IEA; IBA; ISS
- PRKRA (protein activator of interferon induced protein kinase EIF2AK2): involved in, ISS; IBA
- TARBP2 (TARBP2 subunit of RISC loading complex): involved in, IEA; ISS; IBA
- TERT (telomerase reverse transcriptase): involved in, IEA
- TSN (translin): involved in, ISS; IEA
- TSNAX (translin associated factor X): involved in, IEA

GO term: siRNA processing
A process leading to the generation of a functional small interfering RNA (siRNA). Includes the cleavage of double-stranded RNA to form small interfering RNA molecules (siRNAs) of 21-23 nucleotides. May also include amplification of the siRNA by RNA-directed RNA polymerase.
Identifier: GO:0030422
Synonyms: chromatin silencing by small RNA, production of guide RNAs; chromatin silencing by small RNA, production of siRNA; production of guide RNAs involved in chromatin silencing by small RNA; production of guide RNAs involved in RNA interference; production of siRNA involved in chromatin silencing by small RNA; production of siRNA involved in post-transcriptional gene silencing by RNA
Parent terms: is a regulatory ncRNA processing
